semicircular canal mesenchyme
Mus musculus, Alliance of Genome Resources curated wild-type expression

Identifier: EMAPA:32829
Parent terms: is a vestibular component mesenchyme; part of semicircular canal
Child terms with annotated genes: posterior semicircular canal mesenchyme (3); superior semicircular canal mesenchyme (1)
Aspect: anatomical structure

Genes expressed here (7):
- Chd7 (chromodomain helicase DNA binding protein 7): (TS19, knock-in reporter) PMID:22705977; (TS20, knock-in reporter) PMID:22705977
- Npas3 (neuronal PAS domain protein 3): (TS22, RNA in situ) PMID:10534623
- Adamts10 (ADAM metallopeptidase with thrombospondin type 1 motif 10): (TS23, RNA in situ) PMID:15355968
- Cyp26a1 (cytochrome P450, family 26, subfamily a, polypeptide 1): (TS20, RNA in situ) PMID:16615129
- Spry4 (sprouty RTK signaling antagonist 4): (TS22, RNA in situ) PMID:11731251
- Cyp26b1 (cytochrome P450, family 26, subfamily b, polypeptide 1): (TS20, RNA in situ) PMID:16615129
- Gata2 (GATA binding protein 2): (TS24, immunohistochemistry) PMID:20652952

Further genes annotated to more specific terms (3):
Egr1, Pecam1, Aif1
